Gene set: viral mrna export from host cell nucleus
Species: Homo sapiens
Database: Harmonizome dataset GO Biological Process Annotations
Description: The directed movement of intronless viral mRNA from the host nucleus to the cytoplasm for translation. (Gene Ontology, GO_0046784)
Link: http://amigo.geneontology.org/amigo/term/GO:0046784
Set type: biological process
Association: gene-biological process associations from curated gene annotations
Measurement: association by literature curation

Genes (8):
ALYREF, DDX39B, THOC1, THOC2, THOC3, THOC5, THOC6, THOC7
